sgc7901
Homo sapiens, Harmonizome dataset GeneRIF Biological Term Annotations

Set type: biological term
Association: gene-biological term associations from literature-supported statements describing functions of genes
Measurement: association by literature curation

Genes (39):
- AKT1 (AKT serine/threonine kinase 1)
- ATP1B1 (ATPase Na+/K+ transporting subunit beta 1)
- CDKN2A (cyclin dependent kinase inhibitor 2A)
- CRKL (CRK like proto-oncogene, adaptor protein)
- CXCL8 (C-X-C motif chemokine ligand 8)
- DLL4 (delta like canonical Notch ligand 4)
- ECRG4 (ECRG4 augurin precursor)
- FGF4 (fibroblast growth factor 4)
- GAST (gastrin)
- HDAC9 (histone deacetylase 9)
- JAG1 (jagged canonical Notch ligand 1)
- JUN (Jun proto-oncogene, AP-1 transcription factor subunit)
- MET (MET proto-oncogene, receptor tyrosine kinase)
- MIR1228 (microRNA 1228)
- MIR574 (microRNA 574)
- MMP2 (matrix metallopeptidase 2)
- MMP9 (matrix metallopeptidase 9)
- NOTCH1 (notch receptor 1)
- OLFM4 (olfactomedin 4)
- PARP1 (poly(ADP-ribose) polymerase 1)
- PEBP1 (phosphatidylethanolamine binding protein 1)
- PIK3R1 (phosphoinositide-3-kinase regulatory subunit 1)
- POSTN (periostin)
- PPARG (peroxisome proliferator activated receptor gamma)
- PRKACA (protein kinase cAMP-activated catalytic subunit alpha)
- PRNP (prion protein (Kanno blood group))
- PTEN (phosphatase and tensin homolog)
- PTGS2 (prostaglandin-endoperoxide synthase 2)
- PTP4A3 (protein tyrosine phosphatase 4A3)
- RASSF1 (Ras association domain family member 1)
- RHOA (ras homolog family member A)
- SERPINB5 (serpin family B member 5)
- SMPD1 (sphingomyelin phosphodiesterase 1)
- SRI (sorcin)
- TLR4 (toll like receptor 4)
- TNKS (tankyrase)
- TP53 (tumor protein p53)
- VEGFA (vascular endothelial growth factor A)
- VLDLR (very low density lipoprotein receptor)
